ITP diphosphatase activity
Homo sapiens, Gene Ontology annotations

Catalysis of the reaction: ITP + H2O = IMP + H+ + diphosphate.

Identifier: GO:0036220
Synonyms: inosine-5'-triphosphate pyrophosphohydrolase activity; ITP pyrophosphatase activity
Parent terms: is a nucleoside triphosphate diphosphatase activity
Aspect: molecular function
Evidence codes: EXP inferred from experiment; IBA biological aspect of ancestor; IEA electronic annotation

Genes annotated directly (1):
- ITPA (inosine triphosphatase): enables, EXP PMID:11278832; IEA; IBA
